# Leukocyte:Undefined

Organism: Homo sapiens
Source: Enrichr library CellMarker Augmented 2021
Set type: marker genes of a cell type
Resource: http://biocc.hrbmu.edu.cn/CellMarker/

Genes (10):
- CD14 (CD14 molecule)
- CD40 (CD40 molecule)
- CD48 (CD48 molecule)
- CD69 (CD69 molecule)
- CD80 (CD80 molecule)
- CX3CR1 (C-X3-C motif chemokine receptor 1)
- FCGR1A (Fc gamma receptor Ia)
- IL2RA (interleukin 2 receptor subunit alpha)
- TLR4 (toll like receptor 4)
- TREM1 (triggering receptor expressed on myeloid cells 1)
